Transcription factor: NKX22
Species: Homo sapiens
Database: ChEA3, ARCHS4 co-expression library
Content: the 300 genes whose expression follows the factor's most closely across public RNA-seq samples

Co-expressed genes (300):
SLC30A8, SCG5, CPE, ERO1B, SCGN, SCG3, UCN3, PCSK2, ABCC8, CHGB, INS, NEUROD1, GCG, KCNK16, PDX1, TTR, PAX6, SCG2, PTPRN, TM4SF4, FXYD2, ELAPOR1, PLCXD3, ISL1, QPCT,
HEPACAM2, MAFA, RIN2, SSR4, G6PC2, PEMT, ARFGEF3, PTPRN2, PFKFB2, NKX6-1, GAD2, CASR, ENPP2, RFX6, NR0B1, NAA20, FXYD6-FXYD2, RAB3B, KCNMB2, CD99, SEC11C, FFAR1, VWA5B2, RRAGD, PAM,
PCSK1, OLIG2, CYSTM1, ADCYAP1, WNT4, PCDH17, GNAS, HADH, PALS2, CXXC4, DNAJC12, SLC7A8, PAPSS2, PARM1, SHISAL2B, IAPP, SYNGR4, INSM1, TRMT112P3, BEX1, PCSK1N, TMOD1, KCNA5, TPD52, AKAIN1,
NOL4, TSPYL1, SEZ6L, SYT7, ST18, ZDHHC2, CACNB2, HMGCLL1, CEP126, PLCE1, SLC7A2, CFC1, SSTR3, TMEM176B, TMEM59, TUSC3, SLC22A17, MOB1B, MYO3A, DPP6, SAR1B, RAP1GAP2, TMED4, SCRG1, TMEM61,
PTEN, CHGA, CNTN4, MNX1, FAM222A, HOOK1, KCNK3, SLC16A12, SEC22B, RIMBP2, CMTM8, BMP5, CHST9, MRLN, ZBTB20, RPH3AL, FAP, AMER3, CFC1B, GCK, ABCA5, SCGB2A1, CNTN1, FOXA2, GC,
SERTAD4BP, RNASEK, CACNA1D, ST8SIA3, SIM1, CBX6, ERLN, FAM174B, ACVR1C, A1CF, SLC38A4, THAP5, GRIA3, SCD5, USP2, CADPS, MLXIPL, GPX3, RIPPLY2, GPR119, NEURL1, UNC80, ENPP5, RPL31P54, ELL2,
C2CD4A, C2CD4B, NPC1L1, TTC39A, BEX2, EDN3, RGS4, GCH1, GIPR, PTCH1, SF3A3P2, INS-IGF2, WFS1, KCNJ6, SYT14, FAM167A, TTC8, ARX, MTMR7, SLC2A13, CYP4V2, PAK3, KLHL42, PPY, CRYBA2,
OLIG1, MAP3K15, SLC7A14, FEV, C1QL1, LRP11, SNTG1, FMN2, SAMD5, STX1A, TMEM17, SYT13, RGPD5, EGR4, FAM76A, PLAGL1, SMIM22, TMEM196, GOLM2, ADGRG2, TMEM179, CNNM1, PRXL2C, SSTR1, UGT8,
SMIM24, ZKSCAN1, WSCD2, MAN1A1, PPP1R1A, MCOLN3, NPAS3, USH1C, EDARADD, GSTO2, ENTPD3, MEIS2, SYT11, TRMT9B, RIMS2, PPP1R9A, REEP3, ARHGAP1, TMX4, KCNK17, TMEM236, MAGI2, UNC13A, PLPPR1, BACE1,
ZNF483, TENT5A, SYT17, SLC25A34, EGR1, MAFB, PNMA2, PRELID3B, GNG4, RGS9, TSPAN2, KCNB2, SEZ6L2, DZIP3, TSPAN7, PIGP, SPAG16, FAR2P2, CLU, CDC42BPA, NPTX2, TUNAR, PDK4, SYNJ2BP, DYNLT3,
ADRA1D, OR13D2P, KCNC4, MRAP2, PHKG1, TVP23B, SUSD4, MTUS2, GAS2, YIPF6, GCNT4, RAI2, TRIQK, KSR2, ICA1, GLS, QDPR, CDH10, UNC79, SMOC1, RASGRF1, BEX5, ATP6V1D, BTBD3, TMEM14A,
P4HTM, NAT16, BCAN, TMEM176A, ARL1, SOX6, FOS, EGFEM1P, KCNJ11, TCEAL2, NUPR2, SLC25A53, CHDH, NKX6-3, MARVELD2, BEX4, LOXL4, WSB2, MBOAT4, HSD17B14, RIIAD1, LIN7C, RCAN3, GSTM3P1, PCDHGC3
